Cellular Response to Growth Factor Stimulus (GO:0071363)
Homo sapiens, Enrichr library GO Biological Process 2026

Set type: genes annotated to a Gene Ontology biological process
Resource: http://www.geneontology.org/

Genes (151):
ACAP2, ACVR1, ACVR1B, ACVR1C, ACVR2A, ACVR2B, ACVRL1, ADAMTS12, ADAMTS7, AKT1, AMHR2, ANKRD1, ANXA1, APPL1, APPL2, BCAR1, BMP2, BMP4, BMP6, BMP7, BMPR1A, BMPR1B, BMPR2, CCL2, CCL5,
CD44, CIB1, CORO1B, CPNE3, CRIPTO, CRKL, CTNNB1, CXCL8, DAB2IP, DLL4, DLX1, DSTYK, DUSP22, DUSP3, EEF1A1, EGFR, EGR3, EHD1, EMD, ERBB2, ERN1, FGFR1, FLT1, FLT4, FOXC1,
GAREM1, GAS1, GDF2, HAS1, HAS2, HDAC1, HGF, HJV, HSPB1, HTRA2, HYAL1, HYAL2, IBSP, INPP5K, IQGAP1, ITGB1BP1, KDR, KIDINS220, KLF4, KNSTRN, LGMN, LIMS1, LRP2, MAGI2, MAP2K3,
MAP2K5, MAPK14, MAPK7, MAPKAPK2, MAPT, MARS1, MED1, MEF2C, MT1G, MTSS2, NDNF, NOS1, NOTCH1, NR3C1, NR4A1, NRP1, NTRK1, NTRK3, PDCD5, PDE2A, PDE3A, PDE8A, PDGFB, PDPK1, PHOX2B,
PLCG1, PLK5, PRKD1, PRKD2, PTPN11, PTPN12, RAB35, RACK1, RAMP2, RAP1A, RAPGEF1, RAPGEF2, RPS6KB1, SEMA6A, SFRP1, SHC1, SLC4A7, SMAD3, SMAD4, SMAD9, SNAI2, SOX5, SOX6, SOX9, SPHK1,
SPRY2, STAT5B, STMN2, SYAP1, TBX1, TGFB1, TGFBR1, TGFBR2, TMEM100, TWF2, URI1, VEGFA, VIL1, VSTM2A, WNT10A, WNT2, WNT4, WNT5A, WNT7A, WWOX, XBP1, XCL1, ZFP36, ZFP36L1, ZFP36L2,
ZPR1
